Organism: Homo sapiens
Source: miEAA, GO Annotations indirect mature

microRNAs (99):
hsa-miR-105-5p hsa-miR-106a-5p hsa-miR-106b-5p hsa-miR-124-3p hsa-miR-125a-5p hsa-miR-125b-5p hsa-miR-1270 hsa-miR-138-2-3p hsa-miR-142-5p hsa-miR-17-5p hsa-miR-190a-3p hsa-miR-20a-5p hsa-miR-20b-5p hsa-miR-21-5p hsa-miR-29a-3p hsa-miR-29b-3p hsa-miR-29c-3p hsa-miR-302a-3p hsa-miR-302a-5p hsa-miR-302b-3p hsa-miR-302c-3p hsa-miR-302d-3p hsa-miR-302e hsa-miR-329-3p hsa-miR-335-5p
hsa-miR-345-3p hsa-miR-3609 hsa-miR-3617-5p hsa-miR-362-3p hsa-miR-372-3p hsa-miR-373-3p hsa-miR-378a-3p hsa-miR-378b hsa-miR-378c hsa-miR-378d hsa-miR-378e hsa-miR-378f hsa-miR-378h hsa-miR-378i hsa-miR-3943 hsa-miR-410-3p hsa-miR-421 hsa-miR-422a hsa-miR-4251 hsa-miR-4319 hsa-miR-4323 hsa-miR-4324 hsa-miR-4422 hsa-miR-4434 hsa-miR-4516
hsa-miR-452-5p hsa-miR-4531 hsa-miR-4638-3p hsa-miR-4660 hsa-miR-4668-5p hsa-miR-4676-3p hsa-miR-4683 hsa-miR-4690-5p hsa-miR-4693-5p hsa-miR-4719 hsa-miR-4732-3p hsa-miR-4742-5p hsa-miR-4752 hsa-miR-4796-3p hsa-miR-4802-3p hsa-miR-494-3p hsa-miR-505-3p hsa-miR-519d-3p hsa-miR-520a-3p hsa-miR-520b-3p hsa-miR-520c-3p hsa-miR-520d-3p hsa-miR-520e-3p hsa-miR-526b-3p hsa-miR-539-5p
hsa-miR-548ah-5p hsa-miR-548c-3p hsa-miR-548l hsa-miR-548n hsa-miR-5590-3p hsa-miR-562 hsa-miR-5703 hsa-miR-6083 hsa-miR-620 hsa-miR-641 hsa-miR-646 hsa-miR-670-5p hsa-miR-676-5p hsa-miR-6769a-3p hsa-miR-6833-5p hsa-miR-6835-3p hsa-miR-7159-5p hsa-miR-7844-5p hsa-miR-7847-3p hsa-miR-7853-5p hsa-miR-892c-3p hsa-miR-9-3p hsa-miR-9-5p hsa-miR-93-5p

microRNA set: negative regulation of dense core granule biogenesis (GO:2000706)
